Organism: Homo sapiens
Source: Harmonizome dataset HMDB Metabolites of Enzymes
Set type: metabolite
Association: protein-metabolite associations by manual literature curation
Measurement: association by literature curation

Genes (34):
PNLIP APOA4 CD36 PNLIPRP2 MTTP CES1 DGAT1 MOGAT2 LIPG MOGAT1 LIPE CPT2 CETP CPT1A PLB1 PNLIPRP1 MOGAT3 LIPF LIPA APOA5 P4HB LPL PNPLA3 APOB DGAT2
APOA1 APOE SLC27A1 PNPLA4 APOC3 CPT1B MGLL CEL LIPC

Gene list: TG(24:0/22:5(4Z,7Z,10Z,13Z,16Z)/18:3(9Z,12Z,15Z))
Link: http://www.hmdb.ca/metabolites/HMDB47550
